Organism: Homo sapiens
Source: Harmonizome dataset Pathway Commons Protein-Protein Interactions
Set type: interacting protein
Association: protein-protein associations from low-throughput or high-throughput protein-protein interaction data
Measurement: association by data aggregation

Genes (1901):
TNK1, GOLPH3, CLPB, ACOT11, OPHN1, STAT1, TAP2, PDS5B, ARHGEF16, CFHR4, TBC1D15, PPP2CB, GPA33, HOXA9, PSEN1, TBC1D3, CISD2, GNAS, CASP3, DDX3X, UBC, EIF3C, EEF1D, DAZAP1, PREX1,
AKAP8, SOS2, RHOJ, LARP4, PITPNM1, VPS37B, DOCK6, RPS24, HSPA1B, GNL2, GNAO1, STAU1, GCN1, CDIPT, HNRNPA3, STK38, BYSL, RSF1, EIF3M, FLNC, TTC19, NAA15, MRPS23, PRRC2C, ARHGAP32,
AP2A1, ERGIC2, RPS6, DOCK5, SF3B3, FGD1, SNRPE, CDC42EP4, RAB8A, BDNF, SEPTIN10, NGFR, CSTF3, EIF3I, ARHGAP15, RAP2B, BCAS2, PDCD7, MYO9A, ECSIT, WDFY1, PMF1, DOCK10, UNC5C, PTGFRN,
ARHGAP31, BZW1, LAMA5, KRT5, KIF11, RIN1, MYL12B, S100A7, CEP55, PIP4K2A, KRT6B, DDX50, RPS6KA4, SSR4, TNRC6C, RPN1, FIP1L1, HMGB1, LIG3, CAVIN1, PRPF8, RAC2, UTP3, MOSPD2, UNC93B1,
GIT1, CKAP4, PLIN3, RAB8B, GNA11, RAB1B, RPL10, SEC31A, SART1, SELENBP1, PTTG1IP, NRAS, C1orf35, EHHADH, MRPS31, LARS1, GOSR2, RPS26, MRPS9, CHD4, MPHOSPH10, GPATCH4, RPL18, ATP6V0D1, INPP5D,
BAG2, SAMHD1, APPL2, GTPBP1, TRIO, NCOR1, ANXA1, DYNLRB1, EIF3G, RPS29, SAR1A, TRIP10, AIMP2, SF3B1, ARRB1, EPS8L3, KRT78, RALBP1, RARS2, DDX46, HDLBP, TAGLN2, PIK3R1, FMR1, DVL2,
ZFPL1, POLD3, YWHAH, DSP, PABPN1, SIGMAR1, PUF60, TSR1, ARAP2, SRSF6, APOL2, AP1B1, RPL28, EEF1G, PRKCI, SNRPB2, DVL3, RAB12, ATP5PD, MAP3K10, PTPN1, NEDD1, DDRGK1, ZNF787, PCBP1,
MRPS17, NOA1, VPS28, NGF, EXOSC5, ATP6V0C, SEC23A, ABL1, RPS15A, FGFBP1, CAMK2G, OSBPL3, EIF3H, RPL36A, SRP72, PLS3, H1-10, MAPK7, SMARCA4, ARPC2, IQGAP2, MAP2K4, RPS6KA1, SMARCB1, CELF2,
GIPC1, HNRNPA0, PRPF19, ELMO3, POLR2B, ARFGEF1, FAM13B, ARHGEF3, CCAR1, RPS27, VAMP8, ANXA3, PIK3CD, GNAI3, NCK1, YWHAE, EXOC8, NUDC, RIOK3, DHX15, PTBP1, SH3GL2, EDN1, RPLP1, PPP2R2B,
ITGA3, PHACTR4, SRSF3, INPP5J, RPS3, TNFAIP8, ARHGAP45, FGD4, ACTG1, CASK, EDNRA, DNAJA2, HEXIM1, DIAPH3, EPS8L2, GOLGA7, WLS, RPAP3, CAPZB, PHB2, IRF9, GNAI1, NOC3L, MYH1, HLA-A,
CSNK1G3, SNX2, RBM19, ARHGAP24, HNRNPK, SNRPD1, NELFB, EPB41L1, SNRPD2, LDHA, HOOK1, ARF6, TDRD5, THOC2, CNPY3, FICD, RPL27A, SH3GLB2, PPP2R1A, ZNF420, CBLL1, ARF1, SREK1, PRPF3, CPNE1,
ARHGAP9, TIA1, ARPC1B, EXOC2, CAB39, CELF1, UBA52, VTI1A, SRI, PRPF6, OSBP, PRC1, H4C6, SIK2, HOXC9, FNBP1L, RER1, CUX1, KRT31, RAB10, RBM17, COG5, SLC27A2, MAP4, PDGFRB,
PLOD3, LARP1, MRPS7, EIF2B2, PAK2, SERBP1, MRPL12, BAIAP2, RBM15, MAP3K4, RPS17, RPL6, SRSF1, KLC4, S1PR3, KLHL20, PIP5K1C, NTNG2, EGFR, UPF1, FAM13A, PLEKHA2, PAFAH1B1, LENG1, U2AF2,
COBLL1, CTNNB1, STEAP3, MVP, ACACA, VTA1, PPP2CA, SEL1L, CDK2AP1, MTDH, PREX2, ATP5PB, RPLP2, RBFOX2, NEFM, EXOC1, TARDBP, CTTN, ITGA2, GM2A, OXSR1, GLYR1, RECQL4, CDC42EP2, MRPS18C,
SRGAP1, DDX18, PDCD6IP, NOP14, PPIL1, MAP7D2, EWSR1, GTF3C4, DOCK8, MRPS12, DCTN3, TBC1D17, DKC1, ATP5F1C, STX7, SERPINE1, CAPRIN1, ARHGAP40, CCT8, PAK1, CLN5, RAP1B, STXBP2, MAGED2, DOP1B,
RAB17, RAB5A, UTP23, COPB1, FEN1, PIP4K2B, RAP1GDS1, HACD3, HIKESHI, VPS29, HNRNPM, RAB11B, DYNC1I2, RAB13, PRDX4, RRS1, RPS9, TSC1, STARD5, RUFY1, TBC1D1, STXBP3, ESF1, SF3B2, DIS3,
ANXA2, SLK, SCAMP2, WDR41, U2AF1, POLR2I, TERF2, SDC2, NAPG, RPL21, MARK2, NRF1, MAGT1, BUD31, FUBP3, WASF2, MRPS11, TFCP2, SRP54, SEPTIN2, ACTR1A, TAOK3, KRAS, MRPS14, KPNB1,
TAOK1, SRC, SERTAD4, DNAAF10, DPY30, ARHGDIA, SRSF5, CCT4, ANKRD11, CST4, HNRNPUL2, GFAP, CTCF, MUC13, ARHGAP39, SMAD2, NEK6, RAB6A, IFIT5, GATAD2A, AP3D1, GBF1, ATP6V1C2, RUVBL1, RSU1,
USE1, RPRD1B, COLGALT1, CSE1L, RPL26, QARS, CPN1, EPB41L5, ATR, TJP2, NUFIP2, BIRC2, DARS1, STX12, RRAS, RABAC1, ROR2, MYL12A, YIF1A, SKA2, ABO, SHMT2, MGME1, EIF3E, SGO2,
EFTUD2, ARHGAP25, RAPGEF4, PRKAB1, ARPC4, RHOT1, CHERP, ITGB3, RPL5, HCFC2, HNRNPDL, MRPS26, ZNF768, LSM12, COPG2, BLOC1S2, ATG7, API5, CDK2, DCTN2, SLIRP, UNC5D, SFPQ, SNPH, SERPINH1,
CIRBP, TOPBP1, CDCA4, RPL11, PITPNB, EIF4G1, MCAM, PIK3R6, USP8, HNRNPF, AP3B1, COPB2, GRIPAP1, ESYT2, EIF2B3, SEC22B, NOSTRIN, ITGB5, DCC, COG3, SRGAP2, CACYBP, RIF1, SNX17, MRPS2,
ZNF234, RABL3, RFC2, PHB1, RRAS2, TBC1D9B, CDC42SE1, ATP6V1D, HIP1, PITPNA, HCFC1, RTRAF, TMEM109, HADHA, IFI16, PTK2B, DTNBP1, ME2, ARHGEF4, DSTN, CXCL12, DYNC1I1, PICK1, FXR1, VAMP3,
CPT1A, VAC14, AP2B1, MRPL40, FGD2, ITGA6, EXOC3, RANGAP1, SPTAN1, DDX54, ARHGEF10L, SLC1A3, ATP6V1E1, SCP2, PC, CCT2, PYCR3, H1-4, FMNL2, ERG28, NONO, HNRNPD, RAB21, RPS6KB1, ARL1,
CCT6A, RPRD1A, RPS8, PIK3R2, NCAPG, TRIM24, ILK, GTF3C2, KRT85, RPS25, PNO1, PNMA1, NDEL1, CHMP2A, CCDC88C, HTATSF1, DLC1, VAV1, PPP1R9B, PRKCD, TRAF6, ARHGEF12, TJP1, THRAP3, DDX1,
SH3D19, RBBP4, RHOB, STX5, DOK2, MAP3K1, TELO2, RHOG, U2SURP, POP1, HNRNPU, RAB3GAP2, SNX13, BAZ1B, RPS11, PABPC1, DDX21, RPL14, USH1C, SEC16A, UCHL3, KRT9, ARPC1A, BPNT1, BRD10,
MTCL2, RAP1A, LDHB, CASP7, RALA, AKAP1, NIPSNAP1, DST, PPM1B, NEK9, MOB1B, GRTP1, EPHB4, BLOC1S4, HLA-C, SNRPC, ARR3, VASP, EFNA1, CDC42BPG, SDF4, EIF2D, KRT14, CSNK1G1, PIK3R4,
EIF2S3, ESYT1, MRPL15, EPHB2, GET4, ARHGEF18, LAD1, TRAF2, MRPS28, RPL26L1, MED30, PFKM, WASHC2C, GTF2I, RNF41, STARD10, CDC42BPA, PPIL4, ADRM1, HSPA5, STAT5A, MTFMT, RPL32, JUP, SNX6,
RPS10, REPS1, ACACB, PDCD10, CBL, PRRC1, RPS6KA3, MYH14, RPL35A, SYNCRIP, ULK3, RBM14, NCSTN, LRRC59, ARCN1, ERLIN1, ARRB2, FCHO2, GOLIM4, CDC23, MAP2K6, EHD4, ATP6V1G1, HNRNPR, RSL1D1,
PIP5K1B, ATP5F1A, ATP5F1D, WASH2P, CD86, ITGAV, SEPTIN14, PHLDA2, DNAJC9, CLIP1, ABI2, RAB14, SLC25A3, NOP56, RAB33B, EZR, SSX2IP, GNL3L, CAND1, FAM120A, NARS1, AIDA, HSPD1, ARAF, POLR2A,
BUD23, NFATC2, RABL6, NCF2, ITPK1, TUBA1C, KCTD12, BCAR1, BNIPL, LSG1, CANX, SLC30A9, PRAF2, EPS8, SYDE1, JUN, GVINP1, MAPK10, ERLIN2, RBM25, OGT, SH3BP1, DCD, IMPDH2, TMED10,
ARHGEF25, BCR, NAGLU, GNB1, GTSE1, MAPRE1, PRKCZ, KPNA2, CLDN3, SEC61G, MRPS16, PLCG1, ITSN2, SDC4, NOC2L, TXLNG, ABR, BAZ1A, CPSF7, RPS13, RPS15, MRPL18, STARD13, GBA1, EIF3F,
CAVIN3, SKP1, ROCK1, SNRNP70, WNT5A, PCCA, PAK6, RPLP0, KIF2A, AKAP13, EHD1, S100A8, COA5, TNF, PLEKHF2, CHN1, RABL2A, TIMM44, USO1, GAA, IARS1, RPL12, SMARCC1, MATR3, INA,
LYAR, IPO5, DDX5, LRIF1, APOH, RPL23, ANAPC10, NSF, BLOC1S5, DDX6, TUBB4B, PDCD4, GNAI2, RAB9A, NSMCE3, CRKL, RAB43, VPS33A, TXN, GIT2, GAPVD1, RAB19, ARHGEF17, ATP6V1B2, DIDO1,
STK39, AP2M1, CTSA, MYL6B, H1-3, RPL19, VPS45, CLTC, GBE1, ARAP1, XRCC5, BIN1, MARCKS, SF3B4, PTBP3, MAP1S, RPL24, POLR2H, TMEM214, NUP155, POLR3C, ZC3HAV1, LSM7, MAPK3, TMED1,
CSNK1D, MSH2, SACK1D, ARHGEF1, SEPTIN9, CHEK1, PNMA2, STRAP, RMND1, EPCAM, NCAPD3, EXOC6, TBC1D4, OSBPL11, BCAR3, TFB2M, EIF3A, ARL8B, MCM5, TECR, KLF16, SLTM, GPRC5A, RIC8A, PIN1,
SLC7A1, CDH1, NET1, MYO18A, NAA38, VPS36, STAT5B, ARHGAP22, MAD2L1, NELFE, CCT3, INPP5B, KIF5A, USP7, ANXA11, ARHGEF6, ARHGAP8, LAMP1, HAX1, RPL30, PIK3CA, RAB5B, CCDC50, SPATA13, BCAP29,
ACLY, MCCC2, UPF2, TRMT112, SEPTIN11, TUBA1A, SLC2A14, SLC25A11, SARNP, ABCA1, ARHGAP17, SNAP29, TFAM, SNRPA1, MAPK13, CTNNA1, PKN2, CNN2, SH3RF3, SGPL1, CHLSN, MRPS18B, RBM42, ATP1A1, HNRNPH1,
MYO7B, PUM3, COPG1, NUP50, AHSG, RPS2, TF, ALB, MYH10, CLINT1, WDFY3, ETFA, GOLT1B, RPS6KA5, ARHGAP33, PPP5C, RDX, DDOST, THBS1, DNM2, RPL27, KAT5, LGALS1, MCM2, FLOT1,
STX17, RHOT2, NACA, PACSIN2, ARAP3, SYNGR2, AGBL1, AP2A2, R3HCC1, CXCR4, RPL8, RPL35, DOCK11, TM9SF1, DEPDC1B, DOCK2, SRP14, TTI1, AHNAK, EEF1B2, SNRPD3, IQGAP1, MAPK8, ARL5A, AKR7A2,
DTYMK, NTRK2, SLIT3, MYH9, DNAJA3, VPS4A, MAPK14, ERRFI1, SRP19, RPL4, XRN2, CSNK1A1, ARL2, PIH1D1, CAMSAP3, DVL1, RPS18, ILF2, ACOT9, OSBPL10, DEF6, XRCC6, SRPRB, CHMP6, RPS7,
SH3GLB1, DNAJC13, PAK5, RABEP1, MYOF, STOML2, ARL15, SHD, ZFP91, ARHGEF9, CPLX1, HTT, SRPRA, TUBA4A, ATP6V1C1, ARFRP1, NUDT21, BMS1, CCND1, CSDE1, ARHGDIB, SNRPA, NF1, TIAM1, ARF4,
SMARCA5, KTN1, ARL8A, GNA12, RPS3A, BLOC1S1, TOM1, PRPF31, SDC1, OCRL, RPS19BP1, GNAZ, ARHGAP11B, MCM3, KRT16, PIK3C2B, PTGES2, RFC4, AP1G1, LRCH4, RAB15, VEGFA, ITGB4, PARD6G, RPL31,
SHB, RANBP1, GTF3C1, RAB2A, RALB, ASF1A, STARD8, CHP1, USP10, IGF2BP3, PRKDC, SDC3, MAPK1, CYFIP1, LCK, STX4, POLR2E, RAB18, RAB23, KIFC1, STAT3, FIG4, PPM1A, PLCD3, MTREX,
DAP3, C19orf53, WASL, PDRG1, KCTD20, RAE1, SKA1, HOOK2, SRGAP3, TAP1, HRAS, NTNG1, NAPA, VPS25, RAB25, NCKAP1, RACGAP1, ZNF326, PDE6D, IST1, TGFBRAP1, RAB3GAP1, MRM1, UTP14A, ZFR,
DYNC1LI1, CENPV, NSUN2, SMC1A, FUS, ECH1, PLEKHA5, MRPS35, ZCCHC3, TRIM28, ERGIC3, WASHC5, XPO1, FBXO28, CSPG4, KDR, H1-5, SMC3, CCDC59, VAV2, AP1M2, POLDIP3, DDX28, ZC3H15, VPS51,
ADAM10, HSP90AA1, CIB1, SFT2D3, ADD1, HNRNPA1, TCP1, TGFBR2, PLEK2, ENO1, CD46, RBM39, EFNB2, HNRNPL, EIF2B1, PRPF4, ATM, PRDX1, EXOC4, CSNK2A2, BTK, KIF1A, GPC1, YBX3, TAGAP,
PRKAA1, ARHGAP29, MET, PRKCA, LRRK2, MAP2K2, CALM1, ARHGDIG, VPS4B, HOXB9, EEF1E1, VIPAS39, MAPK8IP3, YBX1, RAN, SNF8, ZMAT5, SND1, SGK3, TRMT6, ATG5, NTN4, PAK4, TSG101, SNX9,
ITSN1, SRSF11, SNAPIN, EIF3L, CPSF1, BCL7C, BCAP31, NAP1L1, FBL, CSNK1E, ZC3H4, MRPS15, MCM4, SSBP1, ANAPC7, EIF4B, ABI1, RBX1, SDCBP, VPS33B, ARHGAP19, NAT10, RPL17, CCT5, PPP1R7,
STX16, YKT6, PUS1, PDZD8, DBR1, PTP4A1, WASHC3, EIF2S1, SPC25, WASHC2A, CSK, MTHFD1, CDK11A, ARHGEF7, PPP4R3A, RHOA, TEC, RAC1, MAP7, GNL3, PRSS1, METAP2, ACAP2, RASL11A, RPS12,
CNP, CHN2, BNIP2, PIP5K1A, ARL6IP1, TPD52, RPL15, ZC3H11A, RAB1A, PPP1CA, ZFYVE1, GRAP2, MARS1, ARFGEF2, GNG2, SNX14, GTPBP10, PAK3, SYNE2, RECQL, BACH1, RAC3, DYNC1LI2, CDKN1A, TMPO,
ERGIC1, MRPS34, USP6, TIAM2, PFKL, RPL36, STAG1, TBXA2R, STAM, SYNE1, RPL23A, KRT33B, HNRNPA2B1, CSN2, PDGFB, HPSE, GOLPH3L, EIF3K, TOP1, SNX8, NIBAN2, ANXA4, FGD3, ELAVL1, RAB7A,
NEU1, H1-1, MRPL9, ASPSCR1, RANBP17, FASTKD2, G3BP2, SNRNP35, LAMP2, URGCP, CDK5, RNPC3, MAP2K3, DOCK1, NKIRAS2, SCARB2, CHAF1A, COL17A1, HNRNPH3, HERC2, TAF15, SNAP23, SORBS1, MRPL11, PCTP,
BCCIP, ARHGAP28, KLC2, HNRNPAB, MSN, MAP2K7, KRT10, LRP10, ANKFY1, PLK1, ERBIN, CLASP1, ATG3, VPS52, ARHGAP11A, IWS1, HAUS3, KRT32, YIPF1, TUFM, SUGT1, MUC12, VAMP7, KARS1, ELMO1,
MCCC1, DDX47, CTNND1, CD44, ATP1B3, ARHGAP10, DHCR24, DES, TOX4, AIFM1, KRT1, DYNC1H1, ACTB, BCLAF1, VAPA, PLRG1, SF3A3, MIF, ACTN4, PRMT1, PCMT1, POLR1G, PIK3CG, ITGB1, MARK4,
SDAD1, SLC25A33, DDX17, CDH2, EIF3B, POLR1A, FRMPD3, EEF1A1, NGEF, CHMP1A, IRS4, YES1, SRP68, KRT81, SNU13, DOCK7, SMC2, WIPF1, SNX1, IPCEF1, MZT2B, SFT2D2, SUPT5H, SCAMP3, ARHGEF26,
MSANTD4, VPS39, RANBP2, VIM, RHEB, AP3M1, PRKAR2A, ARHGAP44, PLEKHG5, RBM7, SNX15, TOMM70, ARHGEF11, ARHGAP20, ESS2, INPPL1, CHD3, SPTBN1, C1QBP, CAD, ATXN2L, RPS14, CHMP4B, ERBB3, SEPTIN7,
GRPEL1, SCYL1, PSAP, RBM27, LGMN, RAB5C, SNTB2, PLCB3, SF3B5, MCF2L, MCF2, CTPS1, DHX16, RTCA, EPRS1, CD63, TLN2, NME1, FLNB, DDX23, SLC1A5, JAK1, ELOB, LYN, PTRH2,
SNX12, GDI1, CDK4, PPP1R10, RHOF, KLC1, LRPPRC, MARCKSL1, IMP3, G3BP1, MRPS27, UHRF1, CDC42EP3, CAPZA1, AGK, DIAPH2, MSX1, DMBT1, PARP1, CDC42SE2, SEC61B, ASPH, CDK1, ATP6V1A, RAB35,
RBM3, RAB11A, STX3, TARS2, NTN3, MED1, S1PR1, SPECC1L, GRWD1, LANCL1, TLN1, CHMP1B, DYNLL2, ARHGAP36, S100A9, SRSF4, FIS1, GADD45GIP1, CDC42EP1, AGR2, DGKQ, COPE, DOCK9, PFKP, PCBP2,
LRRFIP1, RACK1, AUH, HNRNPC, LRBA, DEPDC7, COX5B, RPS23, ARHGAP5, HGF, SLIT1, PLXNB2, MYO1A, ANXA7, MAPKAPK3, VPS16, VPS18, ARHGAP27, ANXA5, FZD2, RINT1, SF3A1, TBC1D10B, MX1, TRMT61A,
PLD1, EML4, ZWINT, EIF4H, SLC2A1, EPHA2, RTCB, COL1A1, UNC5A, RTN3, CD28, PTK2, ARPC5, AKT1S1, EPHB3, BET1, EIF2B4, KHDRBS1, SNX4, APC, CD81, SUB1, TNPO2, FAR1, DNM1L,
PTPN2, RHOC, SCFD2, PRKAG1, ST13, PES1, LSM3, CHTF18, UNC5B, PIK3C2G, KIF20B, SRSF2, PHLDA3, SNX27, TUBB, CCDC86, YTHDF3, TUBA1B, WASF1, PHF5A, STAT6, CSTA, XPO4, ARHGAP18, XPO7,
MAPT, RPL22, ERH, CPSF6, LLGL1, CRK, TOMM34, MYO6, WDR48, NF2, NRBP1, FERMT1, MYO1D, PTPN6, PDS5A, PLCB2, PPIG, DNMBP, GOPC, CSTF2, EXOC7, HARS2, LMO7, FARP2, ZW10,
MYBBP1A, CLASP2, RPS4X, PLEKHG3, SOS1, NAP1L4, TRIM25, VAT1, ATP6V1H, PARD6A, CDC42EP5, ROCK2, VSNL1, RBM26, EMG1, RPL38, NOP53, ARHGAP35, DDX56, ARHGAP6, ARPC3, PPP2R2A, GET3, SWAP70, EFNB1,
GSTP1, FN1, CHCHD1, SPP1, GSK3B, TRIP11, USP39, PSD4, LAT, EPB41, DIAPH1, RPL7, SYDE2, ARPC5L, PTEN, FLNA, BLOC1S6, ATAD3A, OSBPL8, CDC42BPB, PIK3R3, PPP4C, CFL1, SEPTIN8, TRRAP,
MYO9B, EIF2AK2, EIF3D, SMAD4, PRDX3, SRP9, DUSP3, GAB1, GNAQ, POLRMT, MAZ, RPL3, NTRK1, SRSF7, SUGP2, SCAMP4, PLS1, BNIP1, AP1S1, TRIM29, DYNLL1, NOC4L, RASGRF2, UBR1, CNOT12,
ANXA6, TNK2, PSPC1, EXOSC4, TP53BP2, PNPLA6, PLEC, RPS27L, MED8, RASGRF1, AIMP1, MICU2, MVB12A, A2M, KIF4A, KRT2, SNX5, TUBG1, EGF, MTOR, PLEKHA7, CLTA, NOM1, LPCAT2, UNC119,
LAMTOR3, PPP1CB, PPP2R1B, ECT2, HSPA8, RPSA, GTF3C5, DGKK, TIAL1, ANXA9, PARD6B, SKA3, RARS1, FLYWCH1, PCCB, PIK3CB, ILKAP, DARS2, S100A10, S1PR4, ITGA5, ARF5, COMMD3, HSPA9, PLA2G4B,
SOX15, SNX7, PLEKHH1, YWHAZ, PPT1, PCYOX1, FNBP1, GMIP, VPS11, COPZ1, RCBTB1, DRG1, TP53, CSTF1, BRK1, AKT1, GNA13, TSLIG3B, VPS26A, RAB20, LSM2, RRP12, PIK3C2A, FUBP1, PIK3R5,
ZCCHC8, PGAM5, EIF2B5, EXPH5, SAFB2, WAS, MICU1, CYFIP2, DHX9, MKI67, SH2D3A, H1-2, PRKCG, LIMK2, RB1, HMMR, PKP3, NOLC1, GEMIN5, CDCP1, NTN1, RPS28, USP9X, HSD17B4, SLC2A3,
PGGT1B, TRIM33, HADHB, POLR2C, KALRN, MAP3K11, GOSR1, LRRC57, HAUS1, LEMD3, CALR, SEC61A1, SAR1B, INPP5K, CHMP5, STARD7, PRPF40A, HOXC8, SNX3, RBMX, TNPO1, VPS35, MYL6, HEY1, KIF5B,
NUSAP1, LSM14A, MRPL41, LIMS1, TRAPPC3, ARHGAP23, SLIT2, TXLNA, GALC, ARHGAP4, TFRC, GRB2, PIP, MOGS, PDCD6, LLGL2, IPO7, SCAMP1, SEC24B, TUBGCP2, ARHGAP12, TRAPPC4, MON2, PLEKHA1, HLA-B,
SACM1L, ACTN1, COG4, SCFD1, CLCN7, IQGAP3, IER3IP1, CRYBG1, NOP9, STX18, TPX2, DDX27, SSRP1, NPM1, ROBO1, GIGYF2, EFNB3, PLEKHG2, SNRNP200, CPSF2, CD80, HIP1R, FYN, CUL2, SYK,
MAPK11, ARHGAP26, MAPKAPK2, VRK1, ALYREF, PLA2G4A, POLD1, ACSF2, MAPK9, LIN7C, SF3A2, ILF3, ASH2L, SMC4, SH2D1A, ZWILCH, NCK2, ACTR3, KNTC1, LSM6, RPP38, NAAA, TGFBR1, ASAH1, STAMBPL1,
VAPB, NOP16, KHSRP, LCP2, CPNE3, CCT7, POLR2D, ARHGAP30, EXOSC6, CKAP5, MRPL48, ARHGEF2, SLC3A2, PTPN9, OBSCN, AP3S1, YARS2, CADPS2, UFL1, WASHC4, PXN, HP1BP3, SYNJ2BP, CNTNAP1, RIMS1,
FLII, XPO5, EPHB1, PTCD3, SPATS2L, CDC5L, RPL7A, POLR1C, HGS, CSNK1G2, GDI2, CD9, PARD3, VRK2, UBQLN2, TRAPPC5, EPB41L2, LGR5, NUCLEOLIN, ZNF175, VAV3, MCM3AP, ARHGAP1, XPOT, IGF2BP2,
EXOC5

Gene set: CDC42
cell division cycle 42. The protein encoded by this gene is a small GTPase of the Rho-subfamily, which regulates signaling pathways that control diverse cellular functions including cell morphology, migration, endocytosis and cell cycle progression. This protein is highly similar to Saccharomyces cerevisiae Cdc 42, and is able to complement the yeast cdc42-1 mutant. The product of oncogene Dbl was reported to specifically catalyze the dissociation of GDP from this protein. This protein could regulate actin polymerization through its direct binding to Neural Wiskott-Aldrich syndrome protein (N-WASP), which subsequently activates Arp2/3 complex. Alternative splicing of this gene results in multiple transcript variants. Pseudogenes of this gene have been identified on chromosomes 3, 4, 5, 7, 8 and 20. [provided by RefSeq, Apr 2013] (NCBI Entrez Gene Database, 998)
Link: http://www.ncbi.nlm.nih.gov/gene/998
